chemokine receptor activity
Canis lupus familiaris, Gene Ontology annotations

Combining with a chemokine, and transmitting the signal from one side of the membrane to the other to initiate a change in cell activity. Chemokines are a family of small chemotactic cytokines; their name is derived from their ability to induce directed chemotaxis in nearby responsive cells. All chemokines possess a number of conserved cysteine residues involved in intramolecular disulfide bond formation. Some chemokines are considered pro-inflammatory and can be induced during an immune response to recruit cells of the immune system to a site of infection, while others are considered homeostatic and are involved in controlling the migration of cells during normal processes of tissue maintenance or development. Chemokines are found in all vertebrates, some viruses and some bacteria.

Identifier: GO:0004950
Parent terms: is a G protein-coupled chemoattractant receptor activity; is a cytokine receptor activity
Child terms with annotated genes: C-C chemokine receptor activity (28); C-X-C chemokine receptor activity (8); C-X3-C chemokine receptor activity (1)
Aspect: molecular function
Evidence codes: IBA biological aspect of ancestor; IEA electronic annotation

Genes annotated directly (1):
- ACKR1 (atypical chemokine receptor 1): enables, IBA

Genes annotated directly: enables, IEA (15):
CCR6 CCRL2 ACKR4 CCR2 CXCR6 CCR7 XCR1 CCR4 CCR10 CXCR4 CXCR3 CCR9 CCR3 CCR1 CCR5

Further genes annotated to more specific terms (13):
GPR75, A0A8I3SA57, BDKRB1, LOC111093726, CXCR2, AGTR2, RXFP3, BDKRB2, AGTR1, GPR25, ACKR3, CXCR5, CX3CR1
